SKIL (SKI like proto-oncogene)
Homo sapiens, GTRD 20.06

Method: at least one ChIP-seq meta-cluster of the factor in the promoter, -1000 to +100 bp from the transcription start site

Bound genes (2163):
AAGAB, AATBC, ABCA6, ABCB10, ABCC1, ABHD16A, ABHD2, AC003102.1, AC004839.2, AC005229.4, AC005342.1, AC005486.1, AC005759.1, AC006450.1, AC006581.1, AC007250.1, AC008443.4, AC008572.1, AC008608.2, AC008686.1, AC008738.1, AC008750.4, AC009093.4, AC011445.2, AC011450.1,
AC011498.1, AC012213.4, AC013394.1, AC013565.3, AC015849.2, AC022098.4, AC022146.2, AC022784.6, AC026124.2, AC026691.1, AC034102.3, AC034102.6, AC064801.1, AC067930.1, AC073508.3, AC078846.1, AC079171.1, AC084018.2, AC087388.1, AC090826.2, AC092068.1, AC093503.1, AC098934.4, AC099541.1, AC103724.3,
AC105935.1, AC106028.2, AC110769.2, AC133550.3, AC134682.1, AC134772.1, AC135048.3, AC145285.3, AC211476.2, AC239799.1, AC242426.2, AC242426.3, AC245014.1, AC246785.3, ACAP3, ACHE, ACKR3, ACOT8, ACOXL-AS1, ACP2, ACTR3, ACYP1, ADAM10, ADAM18, ADAP2,
ADARB1, ADCY7, ADGRV1, ADNP, ADORA2A, ADPRS, ADRM1, ADSS1, AGRN, AHCTF1, AHCYL2, AHDC1, AHSA2P, AIMP1, AIMP2, AJUBA, AK2, AK4, AKAP19, AKAP8L, AKIRIN1, AKNA, AKR1B15, AKT1S1, AL022157.1,
AL023806.1, AL023881.1, AL078612.1, AL109614.1, AL109811.4, AL121845.4, AL121944.1, AL139099.4, AL139288.1, AL158817.1, AL160004.1, AL160313.1, AL162386.2, AL162591.2, AL353708.3, AL357033.3, AL358613.2, AL391262.1, AL451085.1, AL732292.2, AL732314.6, ALDH4A1, ALG10B, ALG2, ALG8,
ALG9, ALMS1, AMER1, AMN1, AMN1-AS1, AMZ2P1, ANG, ANKLE2, ANKMY2, ANKRA2, ANKRD11, ANKRD12, ANKRD13A, ANKRD16, ANKRD31, ANKRD36, ANKRD36C, ANKRD37, ANKRD46, ANKRD9, ANKZF1, ANP32E, ANPEP, AP000547.3, AP001062.2,
AP001267.2, AP001437.1, AP002856.3, AP005329.3, AP1G1, AP2A2, AP2S1, AP3B2, AP3M2, AP4M1, APBA2, APBA3, APBB1, APOBEC3D, APOL4, AQP10, ARAF, ARFGAP1, ARHGAP1, ARHGAP11B-DT, ARHGAP17, ARHGAP22, ARHGAP45, ARHGEF10, ARHGEF11,
ARHGEF16, ARHGEF40, ARID1A, ARID1B, ARID2, ARID5A, ARID5B, ARL1, ARL2, ARL2-SNX15, ARL5B, ARL6IP5, ARMC10, ARMH3, ARMH4, ARNT, ARPC4, ARPC4-TTLL3, ARPP19, ARRDC3, ARRDC3-AS1, ARSB, ARTN, ASAH1, ASB6,
ASF1A, ASH1L, ASIC4, ASPSCR1, ASTN2, ATAD2, ATF6, ATF6-DT, ATF7, ATF7-NPFF, ATF7IP2, ATG101, ATG13, ATG4B, ATG9A, ATL1, ATMIN, ATP13A1, ATP2C1, ATP5F1B, ATP5F1D, ATP6V0C, ATP6V1A, ATP6V1FP1, ATP8A1,
ATPSCKMT, ATR, ATXN2L, AUTS2, B3GALT4, B3GALT6, B4GAT1, B4GAT1-DT, BAG5, BAIAP2L1, BAMBI, BARHL1, BAZ1B, BAZ2A, BBC3, BBLN, BCAP29, BCCIP, BCKDK, BCL2L13, BCL6, BFSP2, BHLHE40-AS1, BICD1, BICDL1,
BIRC3, BLCAP, BLTP3A, BMF, BOD1L1, BRD3OS, BRD9, BRIX1, BRPF1, BRWD1, BTG2, BTG2-DT, BUB1, BUD13, BUD13-DT, BZW1, BZW2, C11orf24, C11orf68, C12orf42, C17orf75, C19orf25, C19orf48P, C19orf53, C1orf159,
C21orf91, C2orf42, C2orf69, C3orf86P, C6orf52, C6orf62, C7orf25, C8orf82, C9, CA11, CACNA1A, CALM2, CALM3, CAMK2D, CAND1, CASTOR3P, CBFA2T2, CBFB, CBL, CBLN1, CBX3, CBX4, CBY1, CCAR2, CCDC107,
CCDC47, CCDC59, CCDC6, CCDC7, CCDC77, CCDC85A, CCDC85C, CCDC88A, CCDC88B, CCDC92, CCDC97, CCNB3, CCNE1, CCNI, CCNL1, CCNT2, CCT3, CCT5, CD24, CD37, CD55, CD69, CD82, CD8A, CDC25B,
CDC42BPA, CDC42SE1, CDC45, CDC73, CDCA2, CDCA3, CDIP1, CDIPT, CDIPTOSP, CDK12, CDK4, CDK5R1, CDKAL1, CDKL3, CDKN2C, CDON, CEACAM7, CEBPA, CEBPA-DT, CELF1, CELF3, CENPE, CENPF, CENPK, CENPN,
CENPP, CENPS, CENPS-CORT, CEP128, CEP164, CEP44, CEP95, CFAP20, CFAP221, CFAP410, CFAP69P1, CFAP96, CFAP97, CFL1, CFLAR, CFLAR-AS1, CGB2, CGB7, CGGBP1, CHAF1A, CHCHD2P1, CHMP1B, CHMP6, CHMP7, CHPF,
CHST11, CHST12, CHSY1, CIDECP1, CISH, CKB, CLCNKB, CLDN14-AS1, CLEC17A, CLIC5, CLN3, CLN6, CLPP, CLTB, CMC2, CNN2, CNOT10, CNOT11, COA1, COA8, COMMD6, COPS4, COPS8, COPS8-DT, COQ2,
CORO1A, CORO6, COX5A, CPAP, CPEB4, CPLANE2, CPLX1, CPNE2, CPSF2, CPSF4, CPT1B, CRACR2B, CRADD, CREB3L3, CREBRF, CREG1, CREM, CRK, CRLF2, CROCCP2, CSMD1, CSNK1G2, CSNK2A1, CSTF2T, CTCF,
CTNNB1, CTSA, CTTN, CTTNBP2, CTU2, CUL1, CUTA, CWC27, CWF19L1, CXCR3, CXXC4-AS1, CXXC5, CYP17A1, CYP20A1, CYP51A1, CYP51A1-AS1, CYS1, CYTH2, DAB1, DAB2, DANCR, DAO, DAP3, DAPK2, DCAF5,
DCBLD2, DCLRE1A, DCP1B, DCTD, DCTN4, DCTN6, DCTN6-DT, DCUN1D2, DCUN1D3, DCUN1D4, DDHD2, DDIT4, DDX11L10, DDX18, DDX42, DDX5, DDX51, DDX59, DENND4A, DEPDC1, DERL2, DESI1, DGAT2, DGAT2-DT, DGKQ,
DHPS, DHRS12, DHRS13, DHTKD1, DHX30, DIP2C, DIS3L, DISP3, DIXDC1, DLC1, DLST, DMGDH, DNAAF1, DNAAF10, DNAAF3, DNAH14, DNAJB1, DNAJB2, DNAJB6, DNAJC2, DNAJC6, DNASE1, DNM1, DNM2, DNMT1,
DNPH1, DOC2A, DOHH, DPM1, DPP9, DPY19L1, DRAM1, DRAP1, DRC10, DRC3, DRC9, DUSP1, DUSP16, DUT, DUT-AS1, DVL1, DYNLL1, DYRK1A, DYRK3, DYRK3-AS1, EARS2, EED, EEF1D, EFCAB7, EFNA4,
EFNA4-EFNA3, EFNA5, EGLN3, EGR2, EI24, EIF2AK3, EIF2AK3-DT, EIF2D, EIF2S3, EIF3B, EIF3F, EIF4A2, EIF4ENIF1, EIF4H, ELF1, ELK4, ELL2, ELL3, ELMO2, ELOVL1, ELOVL6, EMC10, EMC4, ENAM, ENO3,
ENSG00000004866, ENSG00000122043, ENSG00000133961, ENSG00000139323, ENSG00000148362, ENSG00000151327, ENSG00000154874, ENSG00000159216, ENSG00000164053, ENSG00000169084, ENSG00000170919, ENSG00000171570, ENSG00000177337, ENSG00000178882, ENSG00000181222, ENSG00000182109, ENSG00000184220, ENSG00000186301, ENSG00000197912, ENSG00000198106, ENSG00000203709, ENSG00000206549, ENSG00000213888, ENSG00000215067, ENSG00000215790,
ENSG00000218596, ENSG00000219329, ENSG00000220412, ENSG00000223282, ENSG00000223398, ENSG00000223804, ENSG00000224032, ENSG00000224311, ENSG00000225511, ENSG00000225760, ENSG00000226200, ENSG00000226212, ENSG00000226441, ENSG00000226859, ENSG00000226942, ENSG00000227036, ENSG00000227508, ENSG00000228043, ENSG00000228242, ENSG00000228288, ENSG00000228327, ENSG00000228404, ENSG00000228624, ENSG00000229052, ENSG00000230530,
ENSG00000231170, ENSG00000231544, ENSG00000231856, ENSG00000232298, ENSG00000233626, ENSG00000234174, ENSG00000234233, ENSG00000235013, ENSG00000235151, ENSG00000235944, ENSG00000236527, ENSG00000236591, ENSG00000237298, ENSG00000237352, ENSG00000237797, ENSG00000237980, ENSG00000240180, ENSG00000240429, ENSG00000242444, ENSG00000243479, ENSG00000244649, ENSG00000245281, ENSG00000245322, ENSG00000245552, ENSG00000248587,
ENSG00000248884, ENSG00000250222, ENSG00000250264, ENSG00000251535, ENSG00000253133, ENSG00000253582, ENSG00000253669, ENSG00000254450, ENSG00000254854, ENSG00000254929, ENSG00000254973, ENSG00000254979, ENSG00000255139, ENSG00000255144, ENSG00000255254, ENSG00000255568, ENSG00000255872, ENSG00000256464, ENSG00000256500, ENSG00000256825, ENSG00000256837, ENSG00000257221, ENSG00000257800, ENSG00000257989, ENSG00000258186,
ENSG00000258256, ENSG00000258446, ENSG00000258457, ENSG00000258623, ENSG00000259003, ENSG00000259132, ENSG00000259171, ENSG00000259347, ENSG00000259755, ENSG00000259784, ENSG00000259918, ENSG00000259943, ENSG00000260148, ENSG00000260213, ENSG00000260281, ENSG00000260519, ENSG00000260565, ENSG00000260572, ENSG00000260714, ENSG00000260778, ENSG00000260927, ENSG00000261496, ENSG00000261553, ENSG00000262691, ENSG00000262810,
ENSG00000264187, ENSG00000264920, ENSG00000265118, ENSG00000265451, ENSG00000267110, ENSG00000267314, ENSG00000267370, ENSG00000267484, ENSG00000267740, ENSG00000267827, ENSG00000267905, ENSG00000267952, ENSG00000268061, ENSG00000268400, ENSG00000268465, ENSG00000269139, ENSG00000269590, ENSG00000270136, ENSG00000270269, ENSG00000271109, ENSG00000271380, ENSG00000271849, ENSG00000272269, ENSG00000272277, ENSG00000272438,
ENSG00000272562, ENSG00000272888, ENSG00000272916, ENSG00000273015, ENSG00000273189, ENSG00000273269, ENSG00000273270, ENSG00000273345, ENSG00000273432, ENSG00000273571, ENSG00000273596, ENSG00000274430, ENSG00000275294, ENSG00000275801, ENSG00000276100, ENSG00000276784, ENSG00000277108, ENSG00000277496, ENSG00000277602, ENSG00000278050, ENSG00000278144, ENSG00000279601, ENSG00000279775, ENSG00000279799, ENSG00000279886,
ENSG00000280266, ENSG00000280326, ENSG00000280426, ENSG00000281311, ENSG00000282827, ENSG00000282840, EP400, EPC2, EPCIP-AS1, EPDR1, EPS15, EPS15-AS1, EPS8L2, ERCC1, ERI2, ERI3, ESCO1, ESYT1, ETV2, EVI5L, EWSR1, EXOC2, EXOC3L1, EXOC7, EXOSC10,
EXOSC3, EXTL3, FAAP20, FABP5P5, FAF1, FAM110A, FAM111A, FAM117A, FAM156A, FAM168B, FAM184A, FAM222A, FAM227A, FAM241B, FAM53A, FAM78A, FBH1, FBRS, FBXL13, FBXL16, FBXO24, FBXO25, FBXO33, FBXO34, FBXO34-AS1,
FBXO44, FBXO8, FBXW7, FCER2, FCHO1, FCHSD2, FCSK, FER1L4, FERRY3, FGD5-AS1, FGD6, FGFR2, FHIP2B, FKBP5, FKBP8, FLAD1, FLCN, FLI1, FLT3LG, FOS, FOXA1, FOXK2, FRA10AC1, FRG1, FRG1-DT,
FRG1HP, FRMD6, FRMD6-AS1, FRYL, FSD1L, FSD2, FSTL3, FUS, FXR2, G3BP1, GAB1, GAB2, GABARAP, GABPB2, GALNT2, GAREM1, GARIN5A, GATAD2A, GBA1, GBP4, GCGR, GCLM, GCN1, GCNT1, GDF15,
GDI1, GET3, GET4, GFI1B, GGA2, GGA3, GIPC1, GLCCI1, GLI1, GMDS, GMDS-DT, GNA13, GNB1, GNB1-DT, GNB2, GNG4, GNL3L, GNPTG, GOLGA3, GOLGA8A, GORASP1, GORASP2, GPALPP1, GPAT4, GPATCH2,
GPBP1, GPHRA, GPNMB, GPR107, GPR108, GPR132, GPR141, GPR146, GPR18, GRHL3, GRSF1, GSDMD, GSTP1, GTF2A1, GTF2A1-AS1, GTF2H4, GZF1, H1-10, H2AC13, H2AC14, H2AX, H2AZ2, H2AZ2-DT, H2BC13, H2BC14,
H4C11, H4C12, H4C3, H4C4, H4C5, H4C8, HABP4, HARBI1, HAUS8, HDAC2, HDAC5, HDAC6, HDGFL2, HECW2, HEMK1, HERPUD2, HERPUD2-AS1, HEXIM1, HEYL, HIBADH, HIF1A, HINT3, HIP1, HIVEP3, HLA-DMB,
HMBOX1, HMBS, HMGA1, HMGB1, HMGN1, HMGN2, HNRNPA2B1, HNRNPC, HNRNPF, HNRNPUL1, HOOK2, HPN, HS6ST1, HSD17B14, HSDL1, HSF4, HSPB1, HSPD1, HSPE1, HSPE1-MOB4, HTR5A, HYAL2, HYCC2, IBA57, IBA57-DT,
ICMT, ICMT-DT, ID2, ID2-AS1, IDUA, IFI44L, IFT27, IFT38, IFT52, IGF1R, IGHM, IKZF4, IL13RA1, IL16, IL1R1, IL21R, IL40, IL4I1, IL6R-AS1, IL9R, ILF3, ILF3-DT, ILKAP, INAVA, INO80,
INPP5A, INSIG1, INSIG1-DT, INTS1, INTS10, INTS5, INTS9, INTU, IPO13, IPO9, IPO9-AS1, IQCH, IQUB, IRAG2, IRF2BP2, ISG20, ISLR2, ISY1, ISY1-RAB43, ITGA9-AS1, ITGB3BP, ITGB7, ITIH1, ITSN2, IVD,
IVNS1ABP, JAG2, JMJD1C, JMY, JPT2, JPX, JRK, KANSL1, KANSL3, KAT14, KAT5, KAT6B, KATNB1, KATNBL1, KBTBD2, KBTBD4, KCNAB2, KCNB1, KCNC3, KCNH1, KCNH2, KCNT1, KCTD1, KCTD10, KCTD18,
KCTD20, KCTD9, KDM1A, KDM3A, KDM4B, KDM5A, KDM5C, KDM7A, KDM7A-DT, KEAP1, KHSRP, KIAA1328, KIF13A, KIF26B, KIF2A, KIF9, KLF11, KLF13, KLHDC10, KLHDC2, KLHDC8B, KLHDC9, KLHL18, KLK2, KLLN,
KMT2A, KMT5B, KPTN, KRABD3, KRAS, KRT8, KTN1, KTN1-AS1, LAIR1, LAMP1, LANCL2, LARP4, LDC1P, LDLRAD4, LEO1, LGALS14, LGALS3BP, LIN54, LIN7B, LIN9, LINC00240, LINC00609, LINC00620, LINC00881, LINC00910,
LINC00973, LINC01003, LINC01347, LINC01348, LINC01409, LINC01480, LINC01623, LINC01629, LINC01920, LINC01962, LINC02028, LINC02168, LINC02174, LINC02363, LINC02404, LINC02593, LINC02642, LINC02901, LINC02984, LINC03146, LITATS1, LMAN2, LMBR1, LMBR1L, LMNA,
LMNB2, LNC-LBCS, LNCOC1, LOC100288637, LOC100419928, LOC100505942, LOC100506235, LOC100652758, LOC101927687, LOC101927702, LOC101927708, LOC101929609, LOC105274304, LOC105370777, LOC105371734, LOC105371773, LOC105372244, LOC105372430, LOC105375878, LOC124900275, LOC124904522, LOC124905170, LOC124906209, LOC124906346, LOC127814295,
LPCAT3, LPGAT1, LPGAT1-AS1, LRCH4, LRIG1, LRP12, LRP2BP, LRP3, LRP6, LRPPRC, LRRC41, LRRC71, LSG1, LSM12, LSP1, LSR, LTA4H, LTBP3, LTBP4, LUC7L, LY9, LYL1, LYPLAL1, LYPLAL1-DT, LYRM1,
LZTFL1, MACROH2A1, MAD1L1, MADCAM1, MADD, MAF1, MAIP1, MAML3, MAN2A1, MANF, MAOA, MAP2K2, MAP2K3, MAP3K20, MAP3K4, MAP4K4, MAP4K5, MAP7-AS1, MAPK1, MAPK6, MAPK6-DT, MAPK8IP3, MAPKAPK3, MAPKAPK5, MAPKAPK5-AS1,
MARCHF2, MARCHF9, MAST1, MAT2A, MBOAT2, MBTD1, MCM5, MCM7, MCM9, MCRIP2, MDC1, MDK, MDM2, MED13, MED16, MEF2A, MEF2C, MEIS2, MEMO1, Metazoa_SRP, METTL25, METTL26, MEX3B, MGAT1, MGRN1,
MIA2, MIA2-AS1, MICAL1, MICAL3, MICOS10, MICOS10-DT, MICU2, MIPOL1, MIR1208, MIR1302-3, MIR3189, MIR3613, MIR378A, MIR378D2HG, MIR3928, MIR4435-2HG, MIR4449, MIR4453HG, MIR4479, MIR4487, MIR4645, MIR4674, MIR4757, MIR5091, MIR5194,
MIR548AW, MIR548K, MIR638, MIR6815, MIR6821, MIR7-3, MIR7-3HG, MIR7155, MIS12, MIS18BP1, MISO1, MLEC, MLF1, MLF1-DT, MNT, MNX1, MOB3A, MOB4, MOCS3, MORN1, MPDZ, MPLKIP, MRNIP-DT, MRPL13, MRPL38,
MRPL39, MRPL44, MRPL46, MRPL54, MRPS11, MRPS23, MRPS7, MRTFA, MSL3, MST1R, MTBP, MTCH1, MTCL2, MTERF3, MTG1, MTHFD1L, MTIF2, MTMR12, MTMR14, MTO1, MTPAP, MTX2, MYADM, MYL11, MYL12-AS1,
MYL12A, MYL12B, MYNN, MYO15B, MYO16, MYO9A, MYO9B, NAA50, NAB2, NACC1, NAIF1, NALT1, NAPEPLD, NAT10, NAV2, NBPF15, NBPF25P, NBPF9, NCLN, NCOA3, NDC1, NDRG1, NDST2, NDUFA11, NDUFAB1,
NDUFAF1, NDUFAF8, NDUFB1, NDUFB3, NDUFS3, NDUFS7, NDUFV2-AS1, NEAT1, NECAB3, NECTIN1, NEK6, NEMP1, NEMP2, NEMP2-DT, NEU4, NEURL2, NFAT5, NFATC1, NFE2, NFIC, NFKB2, NFKBIA, NHLRC2, NIF3L1, NINJ2-AS1,
NKAIN4, NKAPD1, NKILA, NLK, NMT2, NMUR1, NOC4L, NOL8, NOP10, NOTCH1, NOTCH2NLA, NOTUM, NPTXR, NR1D2, NR1H3, NR2C2, NR2F6, NR6A1, NRAV, NRF1, NSD2, NSG2, NSMAF, NSMCE3, NSUN4,
NSUN6, NTMT1, NUBP1, NUDT3, NUDT9, NUF2, NUFIP1, NUP54, NUP85, NUTF2, NUTM1, NXF1, NXT2, NYAP1, OASL, OBSCN-AS1, OCEL1, ODF2, OGT, OLA1, OLFM2, OMA1, ORAI1, OSBPL9, OTUD4,
OTUD5, OXR1, PABPN1, PADI1, PAFAH1B1, PAK1, PAK1IP1, PANK3, PARAIL, PARD6B, PARP1, PARP12, PARVB, PATZ1, PAXBP1, PAXIP1, PAXIP1-DT, PCAT7, PCBD2, PCBP2, PCED1B, PCNX2, PCOLCE, PCOLCE-AS1, PCSK7,
PCSK9, PCTP, PDCD1, PDE2A, PDE2A-AS1, PDE4A, PDP1, PDPR2P, PDXDC1, PDXDC2P, PDXDC2P-NPIPB14P, PDXK, PEAK1, PELI3, PER3, PET100, PET117, PEX1, PEX13, PEX39, PFDN4, PFKFB3, PGD, PHF19, PHF24,
PHLPP2, PHPT1, PHRF1, PHTF2, PI4KA, PICALM, PICK1, PIEZO1, PIGP, PIGT, PIGZ, PIH1D2, PIK3AP1, PIK3CB, PIK3IP1, PIK3R1, PIK3R3, PIM1, PIM3, PIP4K2B, PIP5K1B, PIP5KL1, PIPOX, PITX1, PKIA,
PKN3, PKNOX1, PLCG1, PLEC, PLEKHA1, PLEKHB2, PLEKHG1, PLEKHG2, PLEKHG4, PLEKHG5, PLEKHJ1, PLLP, PLXDC1, PLXNB2, PMEL, PMEPA1, PMS2, PMVK, PNN, PNO1, PNPLA7, POC1B-GALNT4, POGK, POGZ, POLR1A,
POLR1G, POLR2J3-UPK3BL2, POLR2J4, POLR3E, POM121, POMZP3, POP4, POR, PPEF1, PPFIA1, PPFIA3, PPFIBP2, PPIA, PPIL3, PPM1A, PPM1F, PPM1H, PPM1L, PPP1CA, PPP1R13L, PPP1R37, PPP1R9B, PPP2R3B, PPP3CA, PPP3R1,
PPP5D1P, PPP6C, PPP6R3, PPWD1, PRAME, PRAME-AS, PRC1, PRDM1, PRDM10, PRDM10-DT, PRDM4, PRDX2, PRDX5, PRELID3A, PRKAB2, PRKCH, PRKCI, PRMT1, PRMT3, PRMT5, PRMT5-DT, PRPSAP1, PSCA, PSEN2, PSIP1,
PSMA7, PSMB9, PSMC2, PSMC3, PSMC3IP, PSMD13, PSMD3, PSTK, PTCD1, PTCD3, PTDSS1, PTEN, PTK2, PTMA, PTOV1, PTPA, PTPDC1, PTPN18, PUM3, PURB, PURPL, PUS10, PUSL1, PWWP2A, PXK,
PXT1, PYGO2, QRICH1, QSER1, RAB11A, RAB11FIP3, RAB28, RAB30, RAB33A, RAB39A, RAB3A, RAB4B, RAB5B, RAB6A, RAD1, RAD51AP1, RAD9A, RAI1, RAI14, RALGDS, RANBP9, RAP2A, RARA, RBBP5, RBM38,
RBM48, RBM6, RBPJ, RCAN1, RCC1L, RCE1, RCL1, RCOR1, RDX, RECQL5, RELN, RELT, REPIN1, RER1, RERE, REV1, REV3L, REXO1, REXO4, RFX1, RFX2, RFX7, RGS1, RGS3, RGS5,
RHBDD3, RHBDF1, RHBDF2, RHBDL3, RHOBTB3, RHOC, RHOH, RHOT2, RHPN2, RIN1, RIN3, RIPK2, RLIM, RMI2, RMND5A, RMRP, RN7SKP127, RN7SKP175, RN7SL1, RN7SL784P, RNA5SP152, RNA5SP168, RNA5SP200, RNA5SP324, RNA5SP493,
RNASE4, RNASEK, RNASEK-C17orf49, RNF103, RNF103-CHMP3, RNF11, RNF135, RNF166, RNF168, RNF185, RNF213, RNF214, RNF216, RNF217, RNF32, RNF38, RNFT1, RNFT1-DT, RNFT2, RNPS1, RNU1-19P, RNU12, RNU2-17P, RNU4ATAC, RNU5A-1,
RNU5B-1, RNU5B-4P, RNU5D-1, RNU5E-4P, RNU6-1013P, RNU6-2, RNU6-230P, RNU6-841P, RNU6-9, RNVU1-15, RNVU1-26, RNVU1-31, RNY3, ROBO1, RPL10A, RPL21, RPL22, RPL23AP21, RPL23AP82, RPL27, RPL35A, RPL37, RPL41, RPL7AP60, RPRD1B,
RPS14, RPS15AP29, RPS18, RPS24, RPS26, RPS27L, RPS29, RPS3A, RPS6KA1, RPS7, RRAGB, RRAGC, RRAGC-DT, RRAS2, RRM2B, RSAD1, RSRC1, RTN4R, RTTN, RUSC2, RWDD1, S100A11, SAAL1, SACM1L, SAE1,
SAMD11, SAMD4B, SAR1B, SARAF, SART3, SAXO3, SAXO5, SAYSD1, SBNO1, SCAF8, SCAND3, SCAT1, SCRIB, SDF4, SDHAP2, SDHAP4, SEC16A, SEC22A, SEC22B, SEC24B, SEC24B-AS1, SEC31A, SEC61B, SELENOS, SELENOW,
SEMA6A, SEMA7A, SEPHS1, SEPTIN2, SEPTIN5, SEPTIN6, SERPINB1, SESN3, SET, SETD1A, SETD5, SF3A2, SF3A3, SFSWAP, SGMS1, SGO2, SGPL1, SH2B1, SH3BP5, SHARPIN, SHB, SHOX2, SIGLEC14, SIGLEC5, SIK2,
SIPA1, SIPA1L1, SIRT1, SIRT3, SKIL, SLC12A8, SLC1A4, SLC25A22, SLC25A25, SLC25A4, SLC25A42, SLC25A45, SLC25A46, SLC25A6, SLC26A11, SLC29A1, SLC2A5, SLC2A8, SLC2A9, SLC35E2B, SLC35F2, SLC35H1, SLC38A2, SLC38A2-AS1, SLC44A1,
SLC4A1AP, SLC9A1, SLC9A6, SLC9D1, SLK, SLX4, SMAD3, SMAD6, SMAD7, SMARCA2, SMARCAD1, SMARCAD1-DT, SMARCD2, SMARCD3, SMARCE1, SMC3, SMG1P3, SMG6, SMG8, SMURF2, SMYD2, SNAP29, SNHG17, SNHG25, SNHG29,
SNHG32, SNHG7, SNORA13, SNORA26, SNORA50C, SNORD104, SNORD48, SNRNP35, SNRPE, SNX12, SNX19, SNX25, SNX8, SOCS2, SP1, SP2, SPATA17, SPATA4, SPATS2, SPCS2, SPHK1, SPIDR, SPIN2B, SPIRE2, SPOPL,
SPPL3, SPRED2, SPRING1, SPRYD4, SPTSSA, SRA1, SRCIN1, SREBF1, SREK1IP1, SRF, SRFBP1, SRPK2, SRRM1, SRSF9, SS18, SS18L1, SSH1, SSR4P1, ST20, ST6GAL1, ST7-OT4, STAG3, STAG3L3, STAM2, STEEP1,
STIM2, STIM2-AS1, STK10, STK25, STK35, STKLD1, STPG1, STT3A, STT3A-AS1, STX11, SUGCT, SUMO3, SUPT7L, SUPV3L1, SURF4, SYN1, SYNE2, SYT7, SYT9-AS1, TACSTD2, TADA3, TAF15, TALDO1, TAMALIN, TANGO2,
TAP1, TAP2, TARDBP, TARS2, TARS3, TASL, TAX1BP1, TBC1D10B, TBC1D13, TBC1D17, TBC1D2, TBC1D24, TBC1D4, TBC1D8, TBCK, TBL3, TCAF1, TCAM1P, TCEAL1, TCERG1, TCF3, TCF4, TCF7, TCHP, TCP11L2,
TEAD1, TECPR1, TENT2, TENT4A, TEPSIN, TET3, TEX10, TEX2, TEX9, TFAP2A, TFDP1, TFEB, TFRC, TG, TGM5, TH2LCRR, THADA, THAP4, THAP9, THAP9-AS1, THEM6, THUMPD3-AS1, TIA1, TIGD5, TIMM13,
TIPE1, TJP3, TK2, TLCD2, TLCD4, TLCD4-RWDD3, TLR1, TLR5, TMA16, TMBIM1, TMC7, TMCC1, TMCC1-DT, TMEM117, TMEM121, TMEM156, TMEM160, TMEM198, TMEM219, TMEM243, TMEM248, TMEM250, TMEM259, TMEM260, TMEM37,
TMEM60, TMEM87B, TMEM91, TMPO-AS1, TMT1B, TNC, TNFAIP3, TNFRSF10B, TNFRSF13C, TNFRSF17, TNFRSF1B, TNFSF14, TNIP2, TNNT1, TNPO1, TNRC6A, TOM1L2, TOP2A, TOP2B, TOR1AIP1, TOR1B, TPBG, TPGS2, TPM1, TPRN,
TPT1, TPTEP1, TRAF2, TRAF3IP2-AS1, TRAM2, TRAM2-AS1, TRAPPC10, TRAPPC5, TRG-AS1, TRGV3, TRGVB, TRIB1, TRIB3, TRIM11, TRIM13, TRIM32, TRIM44, TRIM69, TRIP10, TRIP13, TRIP4, TRMT1, TRMT112, TRPC4AP, TSACC,
TSC1, TSC22D1, TSC22D3, TSHZ1, TSKU, TSKU-AS1, TSNARE1, TSR3, TTC22, TTLL7, TUBB2A, TWSG1, TWSG1-DT, TXNIP, TYW5, U2SURP, U2SURP-AS1, UACA, UBA1, UBALD2, UBB, UBE2A, UBE2B, UBE2I, UBE2O,
UBE2V1P4, UBE2V2, UBE2Z, UBE3B, UBFD1, UBIAD1, UBL4A, UBTF, UCHL3, UFD1, UFSP2, UGCG, UIMC1, ULK4, UPP1, UQCC6, UQCRC2, UQCRH, UROS, USF1, USP14, USP22, USP42, USP5, USP9X,
USPL1, UTP15, UTP18, UTP3, VARS1, VARS2, VAT1, VCP, VDAC1, VDAC2, VDR, VEZT, VLDLR-AS1, VMAC, VMP1, VNN2, VPS13B, VPS13B-DT, VPS37B, VPS37D, VPS51, VPS52, VSIG10L, VTI1A, VTRNA1-1,
VTRNA1-2, VTRNA1-3, VWA7, WARS2-AS1, WASF2, WASH3P, WASHC2C, WASHC2FP, WASL, WASL-DT, WBP4, WDFY4, WDR36, WDR6, WDR83, WDR83OS, WDTC1, WIPF1, WNT10A, WRAP53, WRNIP1, WSCD2, WWC2-AS1, WWOX, XAB2,
XKR9, XPO7, XRRA1, XXYLT1, XYLB, YJU2, YJU2B, YPEL1, YPEL5, YTHDF2, YY1AP1, Y_RNA, Z82244.2, Z93241.1, Z98752.4, ZBTB20, ZBTB21, ZBTB35, ZBTB4, ZBTB45, ZC2HC1A, ZC2HC1C, ZC3H12A, ZC3H3, ZC3H6,
ZCCHC2, ZCCHC24, ZDHHC2, ZDHHC6, ZER1, ZFAND3, ZFAND3-DT, ZFP3-DT, ZFP64, ZFR, ZFX, ZFX-AS1, ZFYVE9, ZKSCAN2, ZMAT1, ZMIZ2, ZMPSTE24, ZNF10, ZNF141, ZNF143, ZNF143-AS1, ZNF148, ZNF165, ZNF212, ZNF219,
ZNF223, ZNF282, ZNF300, ZNF335, ZNF354A, ZNF391, ZNF395, ZNF408, ZNF488, ZNF513, ZNF521, ZNF580, ZNF581, ZNF609, ZNF639, ZNF654, ZNF664, ZNF687, ZNF687-AS1, ZNF689, ZNF697, ZNF710, ZNF76, ZNF77, ZNF775,
ZNF778, ZNF786, ZNF821, ZNF836, ZNF839, ZNF84, ZNF84-DT, ZNF891, ZNF892, ZNRF1, ZSWIM1, ZSWIM3, ZXDC
